TBX5 (T-box transcription factor 5)
Homo sapiens, ChEA3 tissue library, prostate

Content: genes co-expressed with the factor in samples of this tissue

Co-expressed genes (300):
ARL5AP2, ITGA8, PTGDR, RPL7P36, LRRC74A, RP11-589M4.4, BTG1P1, HNRNPA1P5, SRMP2, DDI1, RPL17P40, TPSG1, RP11-75L1.2, RP11-340C20.3, RP11-69H7.4, RPS3AP42, RP11-295D4.7, RP11-295B17.6, NANOGP8, PPIAP6, RP11-1110J8.1, HNRNPA1P45, RP11-428I12.1, MTND5P33, PRH2,
RPL7AP2, RP11-415D17.1, WBP1LP7, RPL27P12, UBL5P4, ASB9P1, OR11H4, NANOGNBP2, PLET1, OR5BJ1P, AP000925.2, CYCSP38, ARF1P2, RP11-562A8.1, SCML2P2, RP11-697E2.9, DSCAML1, HMGN1P24, NDUFB8P1, CYCSP2, RP1-196A12.1, NDUFB11P1, RP11-266L9.6, RPL13P4, GOLGA8VP,
IGHVII-74-1, TRAV19, KNOP1P2, GPR84, RP11-708L7.7, RP11-393I23.3, NANOGNB, RPL7AP60, RP11-64K10.1, RP11-86K22.1, RP11-129B9.2, MYOM1, RP11-611O2.6, RP1-261D10.1, MFAP1P1, MS4A2, MRPL57P8, HNRNPA1P50, POM121L13P, RP11-820K3.4, RP11-408I18.9, RP11-119F7.6, RP11-1006G14.5, ARPC3P1, RPS20P31,
CACNA2D4, HSPE1P18, FAM186B, RP11-793H13.12, RPL21P136, TRAJ26, RBMS2P1, RP11-843B15.3, SCGB1C1, KDM4E, KCNRG, RP11-351N4.4, TRAJ48, ATP5PBP5, RP11-388E23.3, PRB4, RP11-349G13.3, RPL21P109, TRAJ22, RP11-71C5.2, TECTA, CCDC70, AC110602.1, RP11-1042B17.4, C12orf71,
HDC, GAPDHP61, RP11-673D15.8, RPSAP51, RP11-120K18.3, AL590762.6, PPP1R26P1, RP13-672B3.5, FAT3, RP11-172C16.5, RP11-1012A1.10, RPS26P56, ADAMTS7P3, RP11-697N18.2, TRAV4, LDB3, RP11-19J5.1, RPS20P33, TRAJ52, RP11-788M5.3, OR8S21P, TRAV8-6, RP11-242C24.3, RP3-419C19.2, RP11-452D12.1,
PZP, RP5-867C24.1, RP11-59H1.1, PCNPP1, RP11-666O2.1, RP11-330L19.2, AP000647.3, RP11-359M6.2, CYCSP29, RP11-567O18.1, SIX6, NMNAT1P1, GZMH, RP11-740D6.3, ARF4P4, DNM1P34, GFRA1, NMTRQ-TTG12-1, RP11-334E6.4, TEX22, RPL18P10, GOLGA8K, RP11-956A19.1, RP11-17E4.1, C10orf71,
RP11-123C21.2, CMKLR1, CMTM5, RP11-123C21.3, RP11-665C16.1, RP11-747E23.1, OR10AD1, FAM181A, RP11-407N8.4, TRAJ25, WSCD2, DHRS4L1, RP11-925D8.1, RP11-252A24.8, RP11-173A8.2, RP11-59H7.1, RP11-325L12.3, GS1-410F4.5, RP11-368J22.2, OR52P1, BOLA3P1, HMGB3P4, RP11-528M18.3, RP11-467D10.2, CTF2P,
CLCP2, RP11-145A3.4, RP3-419C19.3, RP11-290D2.5, RP11-5N19.3, HSP90AB4P, RP11-175G14.2, RP11-166B2.9, RP11-680G24.7, RP11-958N24.4, PROX2, MARK3P1, RP11-211A18.2, CTD-2313J17.3, ZNF123P, ADGRD1, RPL12P7, RP11-813P10.1, RPL21P1, EIF5A2P1, PRIMA1, TAS2R19, RP11-1029F8.1, RBM17P4, RP11-436M15.1,
NANOGP4, PHB1P13, OR56B3P, RP11-109M19.4, F10, AC013286.1, PTTG1P1, IRAG1, RP6-127F18.2, MUC2, AP000654.5, OR7E2P, RP11-680L20.1, RPS19P3, CTD-2540L5.9, MMP21, UMOD, RP11-1042B17.2, MCRIP2P2, GARIN6, TAS2R46, RP11-545M17.2, RP11-49P4.7, RP11-253I19.4, PIGHP1,
AMMECR1LP1, PGPEP1L, RP5-837O21.8, ABC8-43014700C16.1, DTX1, FTLP18, ACRBP, CTAGE3P, RP11-375N9.2, RP11-274J7.3, NANOGP7, SLC9A7P1, RPS26P52, RP4-687K1.2, AC006328.1, AC012005.2, SORCS1, RPL30P11, EDNRB, HSPB2-C11orf52, TEX26, RP11-203M5.6, CAP2P1, KIRREL3, TRAJ3,
RPS23P6, DPPA5P4, RP11-404F10.5, NDUFA3P6, RP11-972P1.8, TRAV38-1, RNF113B, RP11-395N6.4, RP11-819M15.1, C16orf90, ZMYND19P1, RP11-710M11.1, MAP1A, OSBPL9P4, TRAJ29, RP11-185O21.1, MAB21L1, BANF1P1, PSMA3P1, PTGER2, UBE2CP1, KLF17P1, RPL23AP70, GAMTP2, RP11-432I13.5,
SPRR2B, SNX29P1, IL16, GPRC5D, BEGAIN, ASB2, RP4-816N1.8, FAM204CP, PRB3, OR51A2, MT1HL1, ANO2, RP11-709A23.2, TAS2R63P, POU5F1P3, TRPC6, TSHR, HNRNPA1P29, RPL17P35, RP5-1024G6.9, TRAV12-3, RP11-670N15.2, RP11-484D2.3, DPRXP3, OR52P2P
